microRNA set: protein de-2-hydroxyisobutyrylase activity (GO:0160010)
Species: Mus musculus
Database: miEAA, GO Annotations indirect mature

microRNAs (3):
mmu-miR-340-5p, mmu-miR-384-3p, mmu-miR-9-5p
